Organism: Nakaseomyces glabratus CBS 138
Source: Candida Genome Database phenotype annotations

Genes whose perturbation gives this phenotype (8):
- GVI51_J07007 (Zn(II)2Cys6 transcription factor): null, haploid, classical genetics PMID:24657903
- SUT2 (Sut2p): null, haploid, classical genetics PMID:24657903
- ASG1 (Asg1p): null, haploid, classical genetics PMID:24657903
- ARO80 (Aro80p): null, haploid, classical genetics PMID:24657903
- HAP1A: null, haploid, classical genetics PMID:24657903
- STB5 (Stb5p): null, haploid, classical genetics PMID:24657903
- RDS2 (gluconeogenesis transcription factor RDS2): null, haploid, classical genetics PMID:24657903
- PUT3 (Put3p): null, haploid, classical genetics PMID:24657903

Phenotype: resistance to chemicals: increased (lithium chloride)
Parent terms: is a resistance to chemicals: increased
